Organism: Drosophila melanogaster
Source: Gene Ontology annotations
Aspect: molecular function
Evidence codes: IBA biological aspect of ancestor; ISS sequence or structural similarity

Genes annotated directly (2):
- CG31915 (uncharacterized protein): enables, ISS; IBA
- Plod: enables, ISS

GO term: procollagen galactosyltransferase activity
Catalysis of the reaction: UDP-galactose + procollagen 5-hydroxy-L-lysine = UDP + procollagen 5-(D-galactosyloxy)-L-lysine.
Identifier: GO:0050211
Parent terms: is a UDP-galactosyltransferase activity; is a catalytic activity, acting on a protein
